# TG(22:2(13Z,16Z)/22:2(13Z,16Z)/18:4(6Z,9Z,12Z,15Z))

Organism: Homo sapiens
Source: Harmonizome dataset HMDB Metabolites of Enzymes
Set type: metabolite
Association: protein-metabolite associations by manual literature curation
Measurement: association by literature curation

Genes (34):
- LIPF (lipase F, gastric type)
- SLC27A1 (solute carrier family 27 member 1)
- P4HB (prolyl 4-hydroxylase subunit beta)
- PNPLA4 (patatin like domain 4, phospholipase and triacylglycerol lipase)
- APOB (apolipoprotein B)
- CETP (cholesteryl ester transfer protein)
- LPL (lipoprotein lipase)
- APOA5 (apolipoprotein A5)
- CEL (carboxyl ester lipase)
- PNPLA3 (patatin like domain 3, 1-acylglycerol-3-phosphate O-acyltransferase)
- MGLL (monoglyceride lipase)
- LIPE (lipase E, hormone sensitive type)
- PNLIPRP1 (pancreatic lipase related protein 1)
- PNLIP (pancreatic lipase)
- LIPG (lipase G, endothelial type)
- LIPA (lipase A, lysosomal acid type)
- PLB1 (phospholipase B1)
- APOC3 (apolipoprotein C3)
- CD36 (CD36 molecule (CD36 blood group))
- APOE (apolipoprotein E)
- CPT1A (carnitine palmitoyltransferase 1A)
- LIPC (lipase C, hepatic type)
- PNLIPRP2 (pancreatic lipase related protein 2 (gene/pseudogene))
- CPT2 (carnitine palmitoyltransferase 2)
- APOA4 (apolipoprotein A4)
- DGAT2 (diacylglycerol O-acyltransferase 2)
- MOGAT3 (monoacylglycerol O-acyltransferase 3)
- DGAT1 (diacylglycerol O-acyltransferase 1)
- MOGAT1 (monoacylglycerol O-acyltransferase 1)
- APOA1 (apolipoprotein A1)
- CPT1B (carnitine palmitoyltransferase 1B)
- MOGAT2 (monoacylglycerol O-acyltransferase 2)
- MTTP (microsomal triglyceride transfer protein)
- CES1 (carboxylesterase 1)

Link: http://www.hmdb.ca/metabolites/HMDB54545
